Organism: Rattus norvegicus
Source: Rat Genome Database Pathway Ontology annotations
Evidence codes: ISO sequence orthology

Genes annotated directly: ISO from SMPDB (13):
Slc1a5, Gpt, Arg1, Slc25a12, Slc25a15, Asl, Got2, Gls2, Ass1, Cps1, Otc, Glud1, Slc1a4

Pathway: argininosuccinic aciduria pathway
A rare autosomal recessive disorder resulting from alterations in the urea cycle pathway and due to defects in the argininosuccinate lyase enzyme.
Identifier: PW:0002145
Synonyms: argininosuccinic aciduria disease pathway
Parent terms: is a inborn error of urea cycle pathway
